# cacnb4

Organism: Homo sapiens
Source: Harmonizome dataset GeneRIF Biological Term Annotations
Set type: biological term
Association: gene-biological term associations from literature-supported statements describing functions of genes
Measurement: association by literature curation

calcium channel, voltage-dependent, beta 4 subunit. This gene encodes a member of the beta subunit family of voltage-dependent calcium channel complex proteins. Calcium channels mediate the influx of calcium ions into the cell upon membrane polarization and consist of a complex of alpha-1, alpha-2/delta, beta, and gamma subunits in a 1:1:1:1 ratio. Various versions of each of these subunits exist, either expressed from similar genes or the result of alternative splicing. The protein encoded by this locus plays an important role in calcium channel function by modulating G protein inhibition, increasing peak calcium current, controlling the alpha-1 subunit membrane targeting and shifting the voltage dependence of activation and inactivation. Certain mutations in this gene have been associated with idiopathic generalized epilepsy (IGE) and juvenile myoclonic epilepsy (JME). Multiple transcript variants encoding different isoforms have been found for this gene. [provided by RefSeq, Mar 2009] (NCBI Entrez Gene Database, 785)

Genes (2):
CACNA1A, CACNB4
